Compound: LEUCETTAMINE B
Species: Homo sapiens
Database: DGIdb

Targets (7):
- CLK4 (CDC like kinase 4): DTC
- CLK1 (CDC like kinase 1): DTC
- DYRK1B (dual specificity tyrosine phosphorylation regulated kinase 1B): DTC
- CLK3 (CDC like kinase 3): DTC
- DYRK1A (dual specificity tyrosine phosphorylation regulated kinase 1A): DTC
- DYRK2 (dual specificity tyrosine phosphorylation regulated kinase 2): DTC
- CLK2 (CDC like kinase 2): DTC
